# GO0032395 mhc class ii receptor activity

Organism: Homo sapiens
Source: miEAA, miRWalk GO mature

microRNAs (2):
hsa-miR-122-5p, hsa-miR-26b-5p
